UUGAAGG
Rattus norvegicus, miEAA, miRBase Seed family mature

microRNAs (2):
- rno-miR-3084b-5p
- rno-miR-3084a-5p
